# abscission (GO:0009838)

Organism: Mus musculus
Source: miEAA, GO Annotations indirect mature

microRNAs (2):
- mmu-miR-9-5p
- mmu-miR-15a-5p
